nucleoside transmembrane transport
Gallus gallus, Gene Ontology annotations

The directed movement of nucleoside across a membrane.

Identifier: GO:1901642
Synonyms: nucleoside membrane transport
Parent terms: is a nucleoside transport; is a transmembrane transport
Child terms with annotated genes: purine nucleoside transmembrane transport (3); uridine transmembrane transport (3)
Aspect: biological process
Evidence codes: IBA biological aspect of ancestor; IEA electronic annotation

Genes annotated directly (1):
- SLC28A2 (solute carrier family 28 (sodium-coupled nucleoside transporter), member 2): involved in, IEA; IBA

Genes annotated directly: involved in, IEA (4):
SLC29A1 SLC29A4 SLC29A3 SLC28A3

Further genes annotated to more specific terms (1):
- SLC25A26 (solute carrier family 25 member 26)
